Organism: Homo sapiens
Source: DSigDB
Evidence: PubChem bioassay activity

Targets (4):
- HSPB1 (heat shock protein family B (small) member 1): Potency 48.9423 uM
- NR1H4 (nuclear receptor subfamily 1 group H member 4)
- NR3C1 (nuclear receptor subfamily 3 group C member 1)
- CYP19A1 (cytochrome P450 family 19 subfamily A member 1)

Compound: Hexadrin
